Relations of Homo sapiens KANSL1L in MSigDB transcription factor motif sets, through Pathway Commons

KANSL1L has its expression controlled by AHR; E2F1; FOXO4; MAX; MAZ; MTF1; MYC; MYCN; MYOD1; NF1; NRF1; PAX4; POU2F1; REL; RELA; SP1; SRY; TCF3.